AV node cell action potential (GO:0086016)
Mus musculus, miEAA, GO Annotations indirect mature

microRNAs (8):
mmu-miR-425-5p mmu-miR-15a-5p mmu-miR-5119 mmu-miR-181a-5p mmu-miR-3071-5p mmu-miR-149-5p mmu-miR-324-3p mmu-miR-216a-5p
